# PHLDB2

Organism: Homo sapiens
Source: miEAA, miRTarBase mature

microRNAs (12):
hsa-miR-1-3p, hsa-miR-148a-3p, hsa-miR-148b-3p, hsa-miR-152-3p, hsa-miR-16-5p, hsa-miR-202-5p, hsa-miR-298, hsa-miR-29c-3p, hsa-miR-376a-5p, hsa-miR-382-3p, hsa-miR-432-5p, hsa-miR-4709-3p
